LINC01777
Homo sapiens, Enrichr library lncHUB lncRNA Co-Expression

Set type: genes whose expression correlates most with the named gene across public RNA-seq samples
Resource: https://amp.pharm.mssm.edu/lnchub/

Genes (100):
GYPC, SNX8, LDHC, SOX10, GLMP, MAD1L1, HSPB2, MMP17, PARVB, C11orf24, OR7A5, ST3GAL4, SLC7A4, OCA2, ITPKB, CLCN7, PNMA6A, SOX1, CLN6, EN2, GPR137B, SAMM50, NSG1, TMEM201, C10orf90,
MGAT5B, PIR, KCNAB2, FAM209A, CHCHD6, FNDC10, MITF, ALX1, EXTL1, KIF25, TBC1D7, IGSF8, HACL2, ROPN1B, PPT2, RENBP, WDR81, TYR, DET1, FZD9, OR7C1, ZNF749, RGS20, CA14, GAB2,
ZNF362, INTS4, PLOD3, CAPN3, LURAP1, SYDE1, VAT1, HPS4, HEXA, AGPAT1, LZTS1, C16orf96, PMEL, VPS33B, ROPN1, PHACTR1, SLC6A17, TRPV2, EFCAB5, ASB11, SLX9, MAP3K11, LRRN4CL, TRIM63, PSEN2,
PKNOX2, PPT2-EGFL8, TRPM1, ABCD1, TFAP2A, GPR143, TEKTIP1, TBC1D16, ABCB5, CDK2, GAPDHS, RAB38, PAX3, MFSD12, MLANA, TSPAN10, ACCSL, NARS2, USP35, SLC45A2, SLC24A5, FAM53B, IRF4, CABLES1, CCDC140
